Phenotype: adult subesophageal zone
Species: Drosophila melanogaster
Database: FlyBase phenotype annotations (phenotypic class, or the anatomical structure affected)
Description: Neuropil mass below the esophagus in the adult brain. It encompasses the gnathal ganglion, the prow and the saddle.
Identifier: FBbt:00110639
Synonyms: SEZ
Parent terms: is a subesophageal zone; part of adult central brain
Child terms with annotated genes: adult gnathal ganglion (1); adult gnathal ganglion (1)

Genes whose perturbation gives this phenotype (1):
- Ir76b (Ionotropic receptor 76b): Ir76b<1> PMID:27145030

Further genes annotated to more specific terms (1):
- Gba1b (Glucocerebrosidase 1b)
